Set: PI4K2A
Species: Homo sapiens
Database: Harmonizome dataset Pathway Commons Protein-Protein Interactions
Description: phosphatidylinositol 4-kinase type 2 alpha. Phosphatidylinositolpolyphosphates (PtdInsPs) are centrally involved in many biologic processes, ranging from cell growth and organization of the actin cytoskeleton to endo- and exocytosis. PI4KII phosphorylates PtdIns at the D-4 position, an essential step in the biosynthesis of PtdInsPs (Barylko et al., 2001 [PubMed 11244087]).[supplied by OMIM, Mar 2008] (NCBI Entrez Gene Database, 55361)
Link: http://www.ncbi.nlm.nih.gov/gene/55361
Set type: interacting protein
Association: protein-protein associations from low-throughput or high-throughput protein-protein interaction data
Measurement: association by data aggregation

Genes (36):
STBD1 HSP90AA1 DVL2 DVL1 NBR1 FZD5 NRF1 DNAAF4 FKBP4 APP UBC CD63 TECPR2 GABARAPL2 NIPSNAP2 RAD23A WNT3A NEDD4 GABARAP ATG4B FNBP1 ECSIT ITCH IPO5 TBC1D15
NOS3 SQSTM1 DVL3 KEAP1 CD7 ANKFY1 ATG7 NCOA7 FZD6 ATG3 LRP6
